fructose-6-phosphate binding
Caenorhabditis elegans, Gene Ontology annotations

Binding to fructose 6-phosphate.

Identifier: GO:0070095
Synonyms: fructose 6-phosphate binding
Parent terms: is a anion binding; is a carbohydrate derivative binding
Aspect: molecular function
Evidence codes: IBA biological aspect of ancestor

Genes annotated directly (2):
- pfk-1.1 (ATP-dependent 6-phosphofructokinase 1): enables, IBA
- pfk-1.2 (ATP-dependent 6-phosphofructokinase 2): enables, IBA
